GO term: conversion of methionyl-tRNA to N-formyl-methionyl-tRNA
Species: Xenopus tropicalis
Database: Gene Ontology annotations
Description: The modification process that results in the conversion of methionine charged on a tRNA(fMet) to N-formyl-methionine-tRNA(fMet).
Identifier: GO:0071951
Parent terms: is a charged-tRNA amino acid modification
Aspect: biological process
Evidence codes: IBA biological aspect of ancestor; IEA electronic annotation

Genes annotated directly (1):
- mtfmt (mitochondrial methionyl-tRNA formyltransferase): acts upstream of or within, IEA | involved in, IBA
